microRNA set: Lrrc8a
Species: Mus musculus
Database: miEAA, miRTarBase mature

microRNAs (1):
mmu-miR-466l-3p
